Relations of Homo sapiens KCNH5 in curated interaction databases, through Pathway Commons

KCNH5 interacts with HNRNPL (IntAct/BioGRID) [PMID 30021884]; HSPA8 (BioGRID) [PMID 18458804]; MBP (BioGRID) [PMID 18458804]; TUBA1B (BioGRID) [PMID 18458804]; TUBB (BioGRID) [PMID 18458804]; TUBB4B (BioGRID) [PMID 18458804].